Organism: Mus musculus
Source: Alliance of Genome Resources curated wild-type expression
Aspect: anatomical structure

Genes expressed here (9):
- Gli1 (GLI-Kruppel family member GLI1): (TS22, RNA in situ) PMID:9152005
- Cdon (cell adhesion associated, oncogene regulated): (TS22, knock-in reporter) PMID:36265686
- Elk3 (ETS transcription factor ELK3): (TS22, RNA in situ) PMID:11287193
- Cyp26b1 (cytochrome P450, family 26, subfamily b, polypeptide 1): (TS22, RNA in situ) PMID:25861444
- Myb (Myb proto-oncogene, transcription factor): (TS22, RNA in situ) PMID:25845979
- Gas1 (growth arrest specific 1): (TS22, RNA in situ) PMID:11356029
- Vcan (versican): (TS22, immunohistochemistry) PMID:14620382; (TS22, RNA in situ) PMID:14620382
- Trps1 (transcriptional repressor GATA binding 1): (TS22, RNA in situ) PMID:18054290
- Col2a1 (collagen, type II, alpha 1): (TS22, RNA in situ) PMID:10208739

Further genes annotated to more specific terms (15):
- Ccn1 (cellular communication network factor 1)
- Dipk2a (divergent protein kinase domain 2A)
- Esr1 (estrogen receptor 1 (alpha))
- Fbln1 (fibulin 1)
- Fbln2 (fibulin 2)
- Gdf5 (growth differentiation factor 5)
- Gli2 (GLI-Kruppel family member GLI2)
- Hmgb1 (high mobility group box 1)
- Ihh (Indian hedgehog)
- Irx1 (Iroquois homeobox 1)
- Matn1 (matrilin 1, cartilage matrix protein)
- Mir140 (microRNA 140)
- Ofcc1 (orofacial cleft 1 candidate 1)
- Rspo1 (R-spondin 1)
- Sox9 (SRY (sex determining region Y)-box 9)

Structure: hindlimb digit cartilage condensation
Identifier: EMAPA:32939
Parent terms: is a foot cartilage condensation; part of hindlimb digit mesenchyme
Child terms with annotated genes: hindlimb phalanx cartilage condensation (10); metatarsus cartilage condensation (12)
